# cellular response to epidermal growth factor stimulus

Organism: Drosophila melanogaster
Source: Gene Ontology annotations
Aspect: biological process
Evidence codes: IMP mutant phenotype; ISS sequence or structural similarity

Any process that results in a change in state or activity of a cell (in terms of movement, secretion, enzyme production, gene expression, etc.) as a result of an epidermal growth factor stimulus.

Genes annotated directly (2):
- Ack (Activated Cdc42 kinase): involved in, IMP PMID:22615583
- Zpr1 (Zpr1): involved in, ISS

Identifier: GO:0071364
Synonyms: cellular response to EGF stimulus
Parent terms: is a response to epidermal growth factor; is a cellular response to growth factor stimulus
